Set: Genes with Susceptibility for Crohn's Disease and Ulcerative Colitis
Species: Homo sapiens
Database: Enrichr library Elsevier Pathway Collection
Set type: genes taking part in a curated pathway
Resource: http://www.transgene.ru/disease-pathways/

Genes (19):
ERAP2, IL27, NOD2, IL23R, ITLN1, GPX1, TYK2, ATG16L1, MST1, GNA12, FCGR2A, IL7R, SLC22A4, HNF4A, XBP1, CARD9, GCKR, UTS2, TNFSF15
